filopodium assembly (GO:0046847)
Drosophila melanogaster, FlyEnrichr library GO Biological Process GeneRIF Predicted zscore

Set type: genes predicted for the term from their co-expression with genes already linked to it

Genes (37):
arm, Bap170, BRWD3, cg, Chro, CoRest, cos, Deaf1, drosha, dx, east, enok, Girdin, gro, H, hang, hop, inc, mbt, Mi-2, mld, nito, Nup153, pod1, Polr2A,
polybromo, pzg, Rox8, snama, Sos, Src42A, Su(z)12, Tlk, trr, vimar, woc, XNP
